Organism: Gallus gallus
Source: Gene Ontology annotations
Aspect: biological process
Evidence codes: IEA electronic annotation

Genes annotated directly (1):
- SHH (sonic hedgehog): involved in, IEA

GO term: cerebellar granule cell precursor proliferation
The multiplication or reproduction of neuroblasts that will give rise to granule cells. A granule cell is a glutamatergic interneuron found in the cerebellar cortex.
Identifier: GO:0021930
Parent terms: is a cell proliferation in external granule layer
